Relations of Homo sapiens PTPN23 in MSigDB transcription factor motif sets, through Pathway Commons

PTPN23 has its expression controlled by CREB1; E4F1; ELK1; PAX3; PAX4; SP1; TCF3.